Gene set: PMC4547013 F1
Species: Homo sapiens
Database: Enrichr library PFOCR Pathways 2023
Study: PMC4547013
Set type: genes read from a pathway figure of a published paper
Resource: https://pfocr.wikipathways.org/

Genes (12):
DTL, E2F1, E2F3, EGFR, IGF1R, MMP13, MYC, PTEN, ROCK1, RUNX2, SATB2, STAT3
